Organism: Mus musculus
Source: Gene Ontology annotations
Aspect: biological process
Evidence codes: IDA direct assay; IGI genetic interaction; IMP mutant phenotype; ISO sequence orthology; ISS sequence or structural similarity

Genes annotated directly (27):
- Cav3 (caveolin 3): acts upstream of or within, IMP (negatively regulates protein kinase activity; has input Src) PMID:14600260
- Ceacam1 (CEA cell adhesion molecule 1): involved in, IMP PMID:22496641
- Chp1 (calcineurin-like EF hand protein 1): involved in, ISS
- Dnajc3 (DnaJ heat shock protein family (Hsp40) member C3): acts upstream of or within, ISS PMID:8666242
- Fabp4 (fatty acid binding protein 4, adipocyte): acts upstream of or within, IMP PMID:15684432
- Gadd45a (growth arrest and DNA-damage-inducible 45 alpha): acts upstream of or within, IDA PMID:12124778
- Gadd45b (growth arrest and DNA-damage-inducible 45 beta): acts upstream of or within, IDA PMID:12124778
- Gadd45g (growth arrest and DNA-damage-inducible 45 gamma): acts upstream of or within, IDA PMID:12124778
- Mllt1 (myeloid/lymphoid or mixed-lineage leukemia; translocated to, 1): acts upstream of or within, IDA (has input Btk) PMID:11007757
- Nf1 (neurofibromin 1): acts upstream of or within, IMP (negatively regulates protein kinase activity; has input Abl1) PMID:16835260; IGI with Csf1 (negatively regulates protein kinase activity; has input Akt1) PMID:17053831
- Nf2 (neurofibromin 2): acts upstream of or within, IDA PMID:14580336; IMP (negatively regulates protein kinase activity) PMID:16405865
- Pkia: acts upstream of or within, IDA (negatively regulates protein kinase activity) PMID:9218452
- Pkig: acts upstream of or within, IDA (negatively regulates protein kinase activity) PMID:9218452
- Pkn1: acts upstream of or within, IMP PMID:23223530
- Plec (plectin): involved in, IMP (has input Fer) PMID:12200133
- Prkar1a: acts upstream of or within, IMP PMID:18316483
- Prkca: acts upstream of or within, IMP PMID:11923480
- Prkrip1 (Prkr interacting protein 1 (IL11 inducible)): acts upstream of or within, IDA PMID:12679338
- Psen1 (presenilin 1): acts upstream of or within, IMP PMID:12805290
- Ptprc (protein tyrosine phosphatase receptor type C): involved in, IDA PMID:10970857; ISS; ISO
- Sh3bp5 (SH3-domain binding protein 5 (BTK-associated)): involved in, IDA PMID:10339589
- Shb (src homology 2 domain-containing transforming protein B): acts upstream of or within, IMP PMID:23528453
- Smyd3 (SET and MYND domain containing 3): acts upstream of or within, IMP PMID:23752591
- Trib3 (tribbles pseudokinase 3): involved in, IDA PMID:12791994
- Tsc2 (TSC complex subunit 2): acts upstream of or within, IMP (negatively regulates protein kinase activity; has input Rps6kb1) PMID:15249583; IMP (negatively regulates protein kinase activity; has input Rps6kb2) PMID:15249583
- Ubash3b (ubiquitin associated and SH3 domain containing, B): acts upstream of or within, IMP PMID:20585042; IDA (has input PR:000049793) PMID:27609517
- Wnk4: involved in, IMP PMID:30765526

Genes annotated directly: involved in, ISS; ISO (8):
Ppia, Cep85, Dbndd2, Rb1, Thy1, Rtraf, Gskip, Itgb1bp1

Genes annotated directly: involved in, ISO (15):
- Drd1 (dopamine receptor D1)
- Drd5 (dopamine receptor D5)
- Deptor (DEP domain containing MTOR-interacting protein)
- Pcp4 (Purkinje cell protein 4)
- Ppm1e (protein phosphatase 1E (PP2C domain containing))
- Gstp1 (glutathione S-transferase, pi 1)
- Rgn (regucalcin)
- Adora2a (adenosine A2a receptor)
- Gstp2 (glutathione S-transferase, pi 2)
- Il6 (interleukin 6)
- Cep43 (centrosomal protein 43)
- Ilk
- Taf7 (TATA-box binding protein associated factor 7)
- Akt1s1 (AKT1 substrate 1)
- Daxx (Fas death domain-associated protein)

Further genes annotated to more specific terms (77):
Errfi1, Nppa, Adarb1, Paqr3, Men1, Pycard, Socs5, Adipoq, Ptpn1, Agt, Coro1c, Cdk5rap1, Casp3, Vps25, Hipk3, Pten, Npm1, Cdk5rap3, Inca1, Hnf4a, Cdkn1b, Garem1, Hmgcr, Dnaja1, Nolc1,
Ptpn6, Spry1, Pdcd4, Ggnbp2, Gsk3b, Adar, Inppl1, Sfrp2, Dtnbp1, Rgs14, Lats1, Lyn, Socs4, Dusp7, Cdk5rap2, Spry2, Zfyve28, Ptprj, Apc, Fbxo7, Nup62, Mfsd8, Ptk6, Ptpn22, Cdkn2a,
Gprc5a, Lats2, Pkib, Cdkn1a, Stk38, Dusp10, Srcin1, Mapk8ip1, Chmp6, Mapk7, Trp73, Zgpat, Ptpn5, Kat2b, Cav1, Tfap4, Wee2, Sfrp5, Tsg101, Acp4, Aida, Sfrp1, Cd300a, Fem1a, Spry4,
Cdkn2c, Obox4

GO term: negative regulation of protein kinase activity
Any process that stops, prevents, or reduces the frequency, rate or extent of protein kinase activity.
Identifier: GO:0006469
Synonyms: down regulation of protein kinase activity; down-regulation of protein kinase activity; downregulation of protein kinase activity
Parent terms: is a negative regulation of protein phosphorylation; is a negative regulation of kinase activity; is a regulation of protein kinase activity
Child terms with annotated genes: negative regulation of protein kinase activity by regulation of protein phosphorylation (10); negative regulation of protein tyrosine kinase activity (13); negative regulation of protein serine/threonine kinase activity (60); negative regulation of cyclin-dependent protein kinase activity (17); peptidyl-tyrosine dephosphorylation involved in inactivation of protein kinase activity (2)
